GO term: positive regulation of mitochondrial membrane permeability
Species: Homo sapiens
Database: Gene Ontology annotations
Description: Any process that increases the frequency, rate or extent of the passage or uptake of molecules by the mitochondrial membrane.
Identifier: GO:0035794
Synonyms: positive regulation of transport across mitochondrial membrane
Parent terms: is a regulation of mitochondrial membrane permeability; is a positive regulation of membrane permeability
Child terms with annotated genes: positive regulation of mitochondrial outer membrane permeabilization involved in apoptotic signaling pathway (8); mitochondrial outer membrane permeabilization involved in programmed cell death (13)
Aspect: biological process
Evidence codes: IEA electronic annotation

Genes annotated directly (2):
- SLC9A1 (solute carrier family 9 member A1): involved in, IEA
- BNIP3L (BCL2 interacting protein 3 like): involved in, IEA

Further genes annotated to more specific terms (21):
SPG7 GSK3A STPG1 GSK3B VDAC2 BAK1 MIR29A LRRK2 SIVA1 RHOT2 HIP1R RTL10 PPIF BNIP3 MIR29B1 ATF2 ZNF205 MIR29C BLOC1S2 RHOT1 BOK
